cutis laxa, autosomal recessive, type 1A
Homo sapiens, GenCC gene-disease validity submissions

Identifier: MONDO:0009052

Genes (1):
- FBLN5 (fibulin 5): moderate (semidominant, Ambry Genetics); strong (autosomal recessive, Genomics England PanelApp); strong (autosomal recessive, Labcorp Genetics (formerly Invitae)) PMID:11805834 PMID:11805835; definitive (autosomal recessive, G2P) PMID:12189163 PMID:22829427; 1 more
